Gene group: One-carbon group transferases (TFTC)
Species: Drosophila melanogaster
Database: FlyBase gene groups
Identifier: FBgg0001144
Parent terms: subgroup of Transferases (TRFS)
Child terms with annotated genes: Aspartate carbamoyltransferases (DCMT) (1); Methyltransferases (METH) (126); Hydroxymethyl-, formyl- and related transferases (HMFRT) (5)

Aspartate carbamoyltransferases (DCMT) (1):
r

Methyltransferases (METH) (126):
Art1, SmydA-4, Hen1, rswl, aft, fid, CG14618, CG5013, SmydA-7, Ts, Set1, CG10584, Trm7-32, SmydA-6, l(2)10685, Hmt4-20, Cmtr1, G9a, CG9386, Nsun5, Art3, SmydA-3, SmydA-5, CG3808, Setd3,
Art7, CG2614, Trm7-34, CG1074, Mettl3, Mettl5, CG2906, CG3337, SmydA-1, Smyd3, Trm1, CG8067, E(z), Coq5, CG7544, Pcmt, Set2, HemK1, CG10903, CG17807, Dph5, CG10621, Trmt61, CG14683, NSD,
CG10909, Mrm2, CG10947, SmydA-2, HemK2, Mettl4, CG12822, Smyd4-1, bin3, CG11109, Ntmt, agt, egg, jhamt, ham, CG18048, CG18596, CG18661, CG17726, Art8, Lpt, CG1239, Fib, mtTFB1, CG4565,
CG7889, CG33230, ash1, CG32152, Coq3, CG11596, CG11342, CG9154, Smyd4-4, trr, CG12128, CG32281, Icmt, SmydA-8, SmydA-9, Gnmt, CG33964, CG4045, Smyd4-2, Smyd5, Mettl2, Art9, Set8, Smyd4-3, Nsun2,
CG12863, CG8939, Art2, CG14100, CG17219, csul, CG7137, Art6, Mt2, CG11837, CG8545, Tgs1, Su(var)3-9, mtTFB2, CG3527, gpp, CG5339, CG3793, CG18853, CG9643, CG13126, Rnmt, CG34195, trx, Bhmt,
Art4

Hydroxymethyl-, formyl- and related transferases (HMFRT) (5):
Gart Shmt CG6415 CG11089 CG1750
